Organism: Homo sapiens
Source: ChEA3 tissue library, osteoblast
Content: genes co-expressed with the factor in samples of this tissue

Co-expressed genes (300):
IFNE, B4GALT1, CDON, TIMP3, PLOD2, SYT7, EGLN1, GPER1, CFAP96, RP11-474D14.2, KDM3A, UBL3, RP11-155G14.5, HSD3B7, GNRH1, NDRG1, NDNF, VEGFA, TBX15, MXI1, WNT9A, ENO2, LXN, KCTD11, TEK,
DLX3, ADGRL4, CNOT8, ERO1A, KRT33B, BNIP3L, ISLR2, SLC5A3, BNIP3, SLC38A5, ANPEP, SLC2A5, KCTD9, CA12, SLC16A1, IL13RA2, DLX4, IGSF9B, ADRA2B, PLAT, FGL2, RP1-152L7.5, KRT18P56, CA9, TREM1,
P4HA1, SLAMF9, SMIM21, PDGFC, SLC6A4, GFRA2, SLC41A2, UBA6, KISS1R, DLK1, GPR146, S100B, PTPN22, DCTN4, OFD1P5Y, NTS, IPMK, EFNA3, NPTX1, RP1-229K20.5, ISM2, CREG2, ERRFI1, PTPRH, CTB-60B18.17,
MGAT5, C2orf72, KRT15, GBE1, DHRS9, PPFIA4, CASKIN1, CAMKK1, ATP1A3, RP11-304F15.5, POFUT4, CRACR2B, CFAP44, IGLON5, LINC03040, PCOLCE2, KCNMA1, CMYA5, CH17-13I23.2, SPINT4, ATG9B, XXBAC-BPG541D20.6, XXBAC-BCX360G3.2, XXBAC-BPG554J19.2, SDC4,
PPP1R3G, NTF4, MMP19, LCE3D, SH3BP5, RET, HILPDA, F8, KCNC4, BHLHE40, ALK, PFKFB3, RP11-441M10.1, NR3C1, RP11-432I13.6, ARFGEF3, SERTAD2, GABBR2, FGF2, TAF9B, RP11-491H9.4, SLC25A36, GYS1, CTB-60B18.15, LGALS8,
IGFBP3, ZP1, RP11-93K22.1, BMP6, ESYT3, VKORC1, KCNA7, GPI, ARL6, HK2, UAP1, ZNF395, NMNAT2, APLN, ALG1L2, CTB-60B18.6, PPP1R14C, COL22A1, COXFA4L2, CHST11, LMLN, RPL17P50, CTAGE6, CRLF1, ABCB6,
NIM1K, GRB14, SRD5A3, ZBTB8OSP1, CLMP, PNMA2, ITPR1, PORCN, GPAM, LLPHP1, RP11-686N4.1, TSPY2, SPAG4, DNASE1L3, EEF1A2, AC008694.3, SLC2A13, RPL3P13, AGPAT4, C10orf90, TPBGL, ZNF385D, OR1J4, LAMC2, PAICSP6,
BICDL2, GFRA1, ADPRHL1, MTND1P34, BPNT2, SDAD1P4, F3, CGB3, ADAMTS16, HMOX1, CLDN14, ANKMY2, LHB, RAB40A, EIF4EP4, DAW1, ASCL2, TCAF2P1, STK35, SERPINE1, KCNN4, CREB5, MMP10, LOX, FAM13A,
MUC13, MTND2P19, NRXN2, OSBPL3, INSIG2, AKR7A2P1, OTOGL, ANKRD37, QRFP, RNF185, NGLY1, PDE4C, FAM162A, CFAP20DC, SPRY3, ARLN, PFKFB4, LFNG, IL33, C12orf56, ADTRP, FAM234B, CCN5, PPP1R3C, MNMIP1,
GOLM1, AQP10, GLYATL2, WDFY2, CTD-2194F4.2, FIBCD1, DNAAF11, SMOC1, PLA2G2A, PIGCP1, LRRC10B, MCHR1, RBBP9, DEPP1, SYNPO, ANGPTL4, MT3, PGK1, ADAM1A, RP11-652G5.2, PRELP, B4GALT4, HOXA5, PENK, PGF,
ACOT11, CCT6P4, ACKR3, ENKUR, ZNF474, TAS2R6P, ASPH, PDK1, KRT8P43, PKP3, RIMKLA, SMIM3, RP11-618M23.1, FAM43B, RP11-61L23.2, SLC35E4, ECEL1, PTHLH, NBL1, HLA-J, KDM4C, ADSS1, ARRDC3, ADPGK, IFNA1,
BZW1, FST, NT5E, SEMA7A, PPP1R3E, FGF11, WFIKKN1, GPC5, RP11-62H7.2, TPD52, CTB-60B18.10, FAM168A, CDA, FGFR1, BTG1, KDM7A, PGM1, HTR6, LNPK, CHMP1B2P, RORA, MYOM3, LRRC8C, RP11-1G11.2, FEM1C

Transcription factor: RBPJ (recombination signal binding protein for immunoglobulin kappa J region)
